Yap1 (yes-associated protein 1) (part 3 of 4)
Mus musculus, TFLink, small- and large-scale evidence

Targets, continued:
Mpzl3, Hmgb2, Nemp2, Zscan10, Ttc32, Ccdc77, Atp6v0e2, Snai1, Cables1, Mrtfa, Palm3, Arf6, Bcdin3d, Eif1ad, Nr2f1, Pfpl, Zfp866, Mrpl19, Ppp4r3b, Otud3, Zfp963, Fbxo7, Gsap, Txndc15, Tmem106c,
Cspg4b, 9130213A22Rik, Wdhd1, Rbsn, Nptx2, Tasp1, Sirt2, Rxfp3, Ccdc74a, Chek1, Ccdc102a, Wdfy2, Msantd3, Cst3, Sgo2, Dennd3, Syngr3, Rap2a, Shc2, Smchd1, Mreg, Tlk1, Eif2ak3, Nmnat3, Ptprg,
Prlr, Rbm26, Ppp1r3d, Supt16, Ddx46, Mgst1, Chaf1a, Rcn1, Tjap1, Vars1, Bzw2, Synj2, Pdcd7, Limk1, Troap, Srr, Gtf3c3, Mitf, Ppp2ca, Myh6, Gm14325, Ralgapa2, Elk4, Eprs1, Mllt10,
Slc7a7, Inka1, Mthfd2l, Crygs, Lrp2bp, Abhd17b, Zfp275, Mlh3, Zfp563, Uckl1, Suds3, Rpusd1, Stard4, Mier3, Boll, Ndufv2, Chpf2, Rnf5, Taf6l, Rwdd1, Zfp639, Sec24c, Fam174c, Snapc3, Slc38a7,
Slx9, Tas2r41, Tmem170, Rnh1, Tmod3, Plch2, Tmem64, C2cd5, Alox15, Slx4, Usp4, Nrk, Gpr85, Agtpbp1, Mtnd5, Gapvd1, Cln8, Rab3d, Gipr, Rrp1, Gm14403, Cd28, Zcchc9, Igkv8-28, Gpr137,
Daam1, Pkd1l2, H2bc9, Rab3gap2, Glyr1, Tiam1, Bglap3, Ffar2, Rab22a, Nudt21, Nim1k, Txndc17, Afg3l1, Ebpl, Nr1h4, Stk39, Rbbp7, Zfp599, H2ac22, Txnrd2, Mgat2, Stra8, Lrriq4, Pde4dip, Qtgal,
Zfp957, Rnf111, Zfp266, Otud7b, Aph1a, Smad6, Lsm10, Kank3, Sting1, Wdr47, Dnal4, Entpd1, Fam168a, Nf1, Unc45b, Col19a1, Tbc1d1, Hemk1, Nog, Hmg20a, Med8, Dcaf10, Lipg, Gm14418, Ppil2,
Uhmk1, Kcnh3, Zfp473, Hcrtr2, Sumo3, Ttc28, Gpatch1, Cox14, Ranbp17, Bckdk, Cbln3, Cacna1a, Ndufs5, Jmy, Srsf9, Trabd, Crebrf, Mrpl36, Dnajb13, Commd8, Ect2, Gm17324, Catsperh, Gsk3b, Trgv5,
Cbln1, Lhfpl3, Pofut2, Zfp39, Zfp354a, Golim4, Tg, Dusp7, Shprh, Rassf8, Noc2l, Agrp, Acbd6, Abce1, Garem1, Cnot3, Acss1, Slc35b4, Prdm16, Mrpl55, Eif5a, Dbil5, Wdr43, Kctd21, Cdc42bpa,
Galnt10, Smim33, Mark2, Iglc3, Cdk1, Sccpdh, Mdfic, Apba3, Golm2, Gstm1, Dnaaf3, Golga1, Polr1e, Cox7a1, Igkv4-74, Slbp, Slc39a1, Mrs2, Cdh19, Slc68a2, Ccm2, Ninj1, Limch1, Lpcat1, Gtf2i,
Moap1, F11r, Golga5, Ttc34, Hspa12a, Plin4, Fgl1, Nedd4, Prep, Recql, Wdr6, Larp1b, Ascc3, Hmgn2, Ints1, Hnrnpl, Sirt3, Plcxd2, Mtln, Cideb, Obsl1, Ca5a, Scmh1, Melk, Hs6st1,
Mon1b, Rxra, Dand5, Zfp169, Adam1b, Pfkl, Foxred1, Fam89a, Gfm1, Cyp2s1, Ipcef1, Tnfrsf26, Ints2, Ak1, Adam22, Lhx1, Ptov1, Ralgps2, Tm2d3, Sned1, Krt31, Dnajc25, Nmd3, Maged1, P4ha2,
Slc31a1, Ctbp1, Vamp8, Eps8, Maip1, Trmt5, Gpc5, Odf2, Mov10, Zfp358, Faap24, Tns4, Elk3, Slc6a21, 4930519P11Rik, Jmjd8, Ap2m1, Fgf1, Bend3, Tsga13, Shroom2, Kcnip3, Ankrd13c, Ccdc138, Slc36a1,
Atp23, Cdc7, Nr4a1, B3galnt2, Pex10, Ptpn23, Rab43, Cstf1, Fkbp8, Cep68, Tnik, Dph6, Rpa3, Smpd1, Tbx5, Opcml, Ppp1r10, Eef2k, Taf9b, Cfap20, Spag9, Letm1, Ppargc1b, Ppp1cc, Icam1,
Cdca8, Iglj3, Usp19, Zfp944, Sh3bgrl2, Prkacb, Vamp4, Eif2ak1, Ccdc116, Gm26920, Fcgrt, Sf3b4, Tmf1, Slc25a45, Akna, Tecpr1, Socs4, Dck, Rit1, Sec31a, Cops8, St3gal3, Nedd1, Arl4c, Serinc3,
Golm1, Trmt10c, Nucb1, Nt5e, Simc1, Smarcal1, Tbx18, Arhgef4, Nlrp4b, Serpine1, Prr33, Ces2e, Zfp420, Aar2, Qki, Tbc1d22a, Senp2, Ppfibp1, Hsd17b10, Stoml1, Mpnd, Sp9, Crlf2, Dpysl5, Rbp1,
Dcps, Pmp22, Cntrob, Mylk, Tapt1, Abhd16a, Tmem43, Adamts1, Flrt1, Zfp385b, Babam1, Mau2, Tmem183a, Cda, Zmynd12, Rars1, Mcl1, Pip4k2b, Lpar2, Dmtf1, Tmcc1, Apool, Slc16a10, Lmo7, Phf12,
Ano4, Msto1, Nadsyn1, Galnt11, Fip1l1, Pkib, Sepsecs, Top2b, Snx22, Tzmp1, Gnai3, Rsu1, Tm9sf1, Fth1, S100a13, Mecp2, Lnpk, Pus7l, Gsx1, Polr1a, Mcm6, Rab11fip4, Crhr2, Smc3, Hacl1,
Thap3, Coa3, Prpf6, Eif2d, Hsd11b1, Pxmp2, Cnnm2, Ak2, Memo1, Cenpv, Fn3krp, Fbxl17, Guk1, Barx2, Sfxn3, Mcmbp, Fn1, Trav3-1, Thap12, Zfp202, Tcp11l1, Azi2, Trir, Flna, Card19,
Tmem79, Decr2, Rnaseh2c, Gna12, Clpx, Chrac1, Nudt18, Riiad1, Dhx8, Ptgr1, Ikbkg, Bicdl1, Gnpnat1, Kat5, Poldip3, Hvcn1, Or6c2, Rere, Olr1, Cdh13, Lrfn2, Zfand6, Asb8, Casq2, Arl3,
Smarcc1, Tial1, Adig, Ergic2, 5530401A14Rik, Rpl10, Plin5, Zfp763, Hsd3b6, Akt2, Mtmr7, Hmgn3, Ofd1, Ssbp4, Srgn, Pwp1, Slc7a10, Atp13a1, Eda2r, Rnf220, Ap1g1, Taok3, Spink10, Vti1a, Terf1,
Wnk2, Gpr19, Slc3a2, Adprh, Zfp668, Siral2, Upp2, Pgrmc1, Batf2, Mkrn2, Traf7, A830005F24Rik, Lin7b, Ldoc1, Ubald2, Zbtb26, Gnptab, Zfp467, Snrk, AW551984, Trmt61a, Nup37, Bcor, Ankrd13a, Map1lc3b,
Krt80, Napg, Arhgap35, Akirin1, Kctd6, Mob4, Lin54, Sppl2b, Epb41l4a, Gpsm3, Actr3b, Dnai7, Fxr2, Kif20b, 1600014C23Rik, Fbxo21, Hoxb6, Syn1, Slc38a3, Fras1, Ago2, Acsbg3, Vmn1r39, Flvcr1, Zfp280b,
Haus1, Acat2, Septin5, Col6a1, Pgd, Pik3cd, Sp1, Sptbn4, Mrpl35, Plekhh1, Parp2, Ntn1, Rai1, Srsf3, Steap3, Smim29, Ubac2, Tmub2, Chst2, Rbpjl, Jrkl, Iqgap2, Cmtm4, Immt, Lmna,
Ang6, Plod1, Ifi204, Ddx25, Washc1, Msmo1, Rgs9, Cdk19, Klhl11, Nme7, Gtpbp3, Llph, Vcpkmt, Insig2, Man2c1, Ocln, Grk4, Iws1, Chka, Spa17, Ppm1l, Sh3kbp1, Ccdc86, Zfp157, Ttf1,
Anxa4, Setx, Emc9, Coq2, Mcfd2, Arhgap31, Tenm2, Pard3b, Vipas39, Capzb, Marchf7, Coq8a, Snx25, Noc4l, Qrich1, Sez6, Zfp146, Brpf3, Lats2, Krt83, Dmtn, Cdkn2a, Slc39a11, Nectin1, Ndufv1,
Csgalnact1, Slc25a23, H2-Q7, Ttc7, Amd1, Tipin, Ppm1g, Mesd, Ralb, Idh2, Wdr48, Plekhj1, Gm10295, Neu3, Kdm2b, Sfxn1, Frat2, Cttn, Tmem160, Hfe, Prss16, Mapk3, Cdc42ep2, Has3, Hrk,
Ltbp2, Csnk1g1, Bhlhb9, AA474408, Sdhaf3, Gm20715, Nrep, Ryr2, Cds2, Calm3, Prl8a1, Stat3, Rrp12, Niban1, Mphosph10, Knstrn, Gart, Acrbp, Tpcn1, Tmem201, Asb14, Zfp28, Bin2, Atp1b2, Ifi203,
B3galt6, Ly6g6d, Mtg1, Kdelr2, Mdn1, S100a3, Erbb2, Shmt1, Hikeshi, Sac3d1, Dus1l, Lypd8l, Lrfn4, Bahd1, Tpd52, Med10, Zmiz1, Dner, Kdm6a, Abcf2, Alyref2, Rad17, Rps27l, Epb41, Zc3h12c,
Acsl1, Cfap298, Cadm1, Eif2b3, Gm19426, Mplkip, Pon2, Anks1b, Lemd1, Ube2o, Mrpl42, Rlf, Sestd1, Atf3, Rnf208, Cep97, Tmem184b, Maml3, Gm9922, Rnf145, Atl2, Mtcl1, Camkk1, Tubgcp4, Thap7,
Vps13d, Zfp583, Esyt2, Lacc1, Dydc1, Dgkq, Syne4, Timm10b, Mbd4, Tshr, Vapa, Rps24, Abraxas1, Pilrb2, Pla2g2c, Sdccag8, BC106179, Cdkn1c, Ptpn13, Rbm15b, Elovl6, Camta1, Ctdsp1, Serpinh1, Oxnad1,
Tent5a, Naif1, Hilpda, Ptcd2, Micos10, Katna1, Wdr59, B3gnt8, Spaca4, Timm21, Rnf169, Ddx59, Emc1, Hist1h2ap, Sbk2, Lrrc2, Naa10, 5530400C23Rik, Ifih1, Zbtb41, Gm10113, A730049H05Rik, Use1, Klhl6, Sys1,
Tmem52, Snf8, Pcbp3, Polr1c, Wdsub1, Nek11, Aptx, Hps4, Polr2m, Cmtm8, Nudt19, Odf2l, Prmt9, Mical1, Dmxl1, Lmod3, Srsf11, Fbxo30, Dennd10, Psmd11, Wdfy1, Lmln, Igkv20-101-2, Manbal, Hdgfl2,
Irf6, H2az2, Rbfox2, Pif1, Gtpbp2, Ebag9, Rasgrp3, Trim59, Itpripl2, Mme, Pik3c3, Arl9, Arl5a, Taf5, Ccl12, Mfsd6, Crb1, Aph1c, Hsd17b8, Zc3hav1l, Bcl9, Sez6l2, Shpk, Swi5, Tinagl1,
Spopl, Trmt10b, Urgcp, Rpa1, Zfp11, Csnk1d, Atf5, Ccdc28b, Tmem38a, Rnf152, Serpina11, Msh2, Slc1a3, Tspan18, D930020B18Rik, Bcap31, Rnf40, Mtf2, Six1, Cog4, Tprkb, Dact2, Abhd17a, Sfr1, A530084C06Rik,
Trappc11, Ndufaf7, Comt, Slc10a5, Otub1, Trp53rkb, Agrn, Klhl29, Prrc2c, Dusp5, B230217C12Rik, Ndufaf5, Zswim1, Fgf9, Megf8, Dbndd2, Ccnd1, Slu7, Klhl8, Uba6, Lgalsl, Gfus, Cracd, Dennd6a, Ccdc32,
Jakmip1, Samd4, Fam220a, Shmt2, Cdhr4, Pecam1, Plpp6, Mesp1, Pde6d, Prdm9, Prss8, Gpr35, Nsl1, Parl, A430033K04Rik, Nlrc3, Chmp4b, Nudt3, Selenom, Srp14, Mblac1, Hoxc5, Atp6v1g1, Aldh4a1, Zfp282,
Patj, Igfn1, Ddx51, Nup155, Slc2a8, Exosc8, Eif3h, Or7a40, Ets2, Mlx, Tstd3, Zfp982, Brpf1, Slc35e2, Hnf1a, Usp5, D3Ertd751e, Mia2, Cap1, Ythdf2, Prss46, Chd7, Uqcr10, Nhsl1, Npr2,
Enah, Ablim1, Tepsin, Zswim4, Prss36, Tgfb2, Mocos, Gm16503, Rac3, Tmem60, Mapk6, Gbf1, Proca1, Xpo7, Slc25a28, Gm29609, Rnpepl1, Crnkl1, Chmp7, Mat2b, Dusp28, E130114P18Rik, P4htm, Actr8, Poglut1,
Arid1a, Ehd1, Tmem274, Sp2, Lmbrd1, Crispld1, Misp3, Bcan, Nfkbib, Dlx1, Diras2, Chfr, Dnaaf10, Mitd1, 3110001I22Rik, Tmem268, Zfp748, Tube1, Nup93, Zmynd10, Gemin6, Coro1a, Usp40, Cdkn2b, Slc15a4,
Pde10a, Tor1aip2, Pink1, Bbs9, Ak7, Rrp15, Yif1a, Aspn, Immp2l, Zc3h13, Tex9, Nid2, Zfp868, Sec24a, Csf3r, Nradd, Capn15, Lrig3, Tmem170b, Aire, A730061H03Rik, Spc25, Lrrc59, Cd180, Hs1bp3,
Phldb2, Hps3, Vkorc1, Kat2b, Rbmx, Slc9a4, Slc19a1, Chrna4, Mrpl34, Tectb, Gys1, Fblim1, Nme3, Tnip1, Etv1, R3hdm2, Ifrd1, Lonrf1, Akr1a1, Pak4, Ndufb3, Coa4, Cldn7, Cpq, Mlycd,
Neu1, Cdk9, Mrpl39, Morc2a, Snw1, Bcl7b, S100a2, Tm9sf4, Adamts10, Pdp1, Sil1, Crtap, Spred3, Parp6, Nhlrc3, Rpgrip1l, Eif1ax, Plcg2, Gdpd1, Ireb2, Akip1, Ell2, Trmt11, Slc75a1, Rgs7,
Bmi1, Pafah2, Srxn1, Ppif, Mpp1, Gm11175, Igsf6, Zswim7, Cpeb2, Amz2, Mtap, Tec, Senp1, Cdc37, Gpr155, Ino80e, Rbak, Or10v9, Mrpl4, Papss1, Gpn1, Mob3a, Bmyc, Rpl19, Rps27a,
Ttyh2, Rasa4, Rpl21, Fbxw4, Iqce, Iqcc, Pik3cb, Pabpn1, Dhdds, Ankrd2, Cblc, Slc16a3, Mtnd3, Ccn1, Rnaseh1, Caap1, Snx16, Lrp10, Slc25a35, Fam120b, Scnn1g, Fbxl8, Tomm6, Ufl1, Alad,
Mtrf1l, Junb, Ppp1r3e, Cep72, Grb7, Det1, Or2av9, Ccdc122, Map2k2, Gabrb1, Alyref, Plac1, Rab44, Jun, Fcor, Vdac3, Ikbke, Rpl27a, Hsd17b2, Tubd1, Cacnb3, Sypl1, Asb6, Dpf1, Lyst,
Dapp1, Zfp950, Oasl2, Npas2, Pcdhgb2, Tbrg1, Gpank1, Gkn1, Nat8f4, Sack1f, Lhfpl5, Spata33, Dtx2, Dop1a, Efna3, Zfp706, Habp4, Ganab, Sema4c, Ppp2r3d, Eps15l1, Tcp1, Eml6, Calhm5, Dnajb5,
Gsdme, Ccdc51, Trim63, Swt1, Selenbp2, Eef1a1, Pnpla7, Fcgr2b, Tmed4, Pbx2, Mynn, Spock3, Enc1, Fam131a, Rem2, Ahsa2, Rhd, Plk3, Arhgef2, Atp6v1c1, Gm10720, Itgb7, Nkain2, Grin1, Rnf10,
Mterf4, Clk3, Cnr2, Amotl2, Rusc1, Sh3glb2, Rsl24d1, Pip4k2c, Fzd6, Zmat2, Mrps31, Oas1b, Fam43b, C8b, Rfx7, Errfi1, Fhit, Tmem221, Kif6, Rbbp4, Rtcb, Dnajc17, Iffo1, Washc4, Agfg2,
Ube2a, Trim30a, Anxa7, Acadsb, Sh3bgr, Pld3, Dennd1b, Atp6v1h, Ccnd3, Maco1, Nsa2, Mrpl53, Pqbp1, Hddc2, Cdk11b, Dnal1, Sgk3, Slc34a3, Cldnd1, Fos, Med29, Spindoc, Garin1b, Cpne2, Fat1,
Wdr45b, Tmbim1, Sema7a, Mybbp1a, Cep135, Acsl3, Uhrf2, Lonrf3, Dcxr, Mthfd2, Vkorc1l1, Zfp808, Tlr1, A930003A15Rik, Ptpn18, Cyp3a57, Gcat, Crcp, Ebp, Nlrp4a, Cept1, Ppib, Spata7, Shc1, Nudt6,
Kif22, Gltpd2, Ypel1, Kat2a, Cimip5, Egfr, Slc27a6, Prl4a1, Vps52, Ybx1, Eloa, Nxpe3, Tubb5, Tmem237, Nmrk1, Ophn1, Gm27029, Ccn2, Atg13, Btla, Zscan26, Vps28, Aplp1, Wdr74, Zfp236,
Stk4, Gid8, Atp8b2, Nup58, Npc2, Cebpd, Terf2, Fam3a, Ripply3, Mapre2, Fbxw5, Yars1, Nthl1, Ubiad1, Icmt, Ece1, Nup107, Dnajc3, Scube1, Lad1, Timm10, Trim32, Gstp2, Rap1gap2, Otud6b,
Med20, Pms1, Proser2, Lrfn3, Gm26938, Shfl, Dtnbp1, Pick1, Lrp12, Slc35a4, Or10aa1, Nr2c2ap, Tmem161b, Zfp3, Abhd2, Hmg20b, Incenp, Arfgap1, Xbp1, Ankrd42, Glce, Ess2, Esrrg, Plppr2, Ccdc43,
Dnmbp, Abracl, Ptpru, Magohb, Ntaq1, Padi2, Mapkapk2, Lage3, Mus81, Top1mt, Scyl3, Prg4, Mex3d, Gca, Endou, Mdh1, Col11a2, Ulk2, Heatr5a, Mff, Egfl7, Rpl10l, Wipf2, Foxj3, Uqcc3,
Atn1, Slc35g1, Supv3l1, Colgalt1, Morf4l1, Bmp7, Rabep1, Aadat, Spryd4, Gpr12, Cacybp, Prdx6b, Septin4, Il20rb, Reep5, Sit1, Nsmce3, Rtn3, Irak2, Lif, Nid1, Mrnip, Myo18a, Polrmt, Crmp1,
Ovca2, Myh7, Atp10a, Oaz3, Btbd7, Filip1, Glp2r, Amer1, Prmt2, Il1rap, Sema6a, Afg2a, Gins2, Pnrc1, Etfrf1, Fubp1, Ttc27, Tenm3, Dnai3, Micu1, Znhit6, Pip4p1, Fdps, Mrpl16, Sdhaf2,
Pttg1ip2, Nsun2, Gcn1, Polr1d, Fancc, Agbl1, Nckap5, Sh3bp2, Xrn2, Rnf121, Hk1, Igf2bp2, Fkbp3, Gga1, Hells, Ints4, Pou4f1, Myl4, Clic5, Cyp7b1, P4hb, Plat, F2, Socs3, Hoxa4,
Cited2, Oas1h, Vcan, Nr1h2, Acox1, Fhip1b, Dedd, Rfc5, Pla2g4a, Fam193a, Clcn4, Irx1, Map3k1, Slc66a3, Usp30, Cd59a, Gphn, Lactb, Hspe1, Fbxo42, Poglut2, Abhd8, Wbp4, Pdxp, Cd300lb,
Ptpn4, Nup188, Ogn, Snx8, Eva1b, Hoxa7, Ormdl2, Prss53, Ubfd1, Otos, Uqcc6, Sidt1, Commd4, Tango2, Fam221b, Ankrd33b, Klhl2, Pcdh1, Prdx1, Gm10719, Cfap300, Ppat, Zfp764l1, Ipo9, Cfap45,
Hivep1, Ints6, Dhx35, Mapk8, Atp1b1, Dlgap3, Glt6d2, Zfp397, Tmem94, Tcaf2, Hpse, Rps18, Pgam5, Gata3, Thsd1, Spmip2, Zfp367, Timm8b, Cntnap1, Mocs3, Rtkn2, Chpf, Fam110d, Mrm2, Pramel13,
Kbtbd8, Mrpl20, Slc35b1, Tatdn2, Cryzl1, Myo9a, Efna2, Eno3, Akap11, Slc25a51, Odad1, Wdr77, Hykk, Sf3b1, Lcor, Ftsj1, Syngr2, Dbf4, Aagab, Plekhg6, Ca11, Mtss1, Ces1g, Trip4, Herc3,
Foxk1, Prom2, Rab10, Cyp20a1, Mpc2, Scoc, Hoxa1, Rad51ap1, Borcs5, Sos1, Mro, Eif2b5, Foxk2, Phf3, Tatdn1, Kars1, Gars1, Limd1, Prl5a1, Parp3, Prkd3, Tnnt2, Phc2, Ccdc57, Impdh2,
Flii, Ppil3, Tle6, Art1, Cd52, Eri2, Mbip, Nol11, Hdac1, Stat5a, Rmnd5b, Exosc9, Blvrb, Wdr17, Actr5, Satb1, Arpc1b, Thg1l, Scarb1, Fcgbp, Gapdh, Sclt1, Trmt9b, Bmp3, Hdlbp,
Ppih, Irs2, Upf1, Ptpn14, Rbm8a, R3hcc1, Cstf2, Ahcyl2, Slc31a2, Usp34, Ncaph, Prl7a2, Rest, Klhl20, Rassf6, Sdad1, Nhs, Nbr1, Traj11, Zfp101, Lasp1, Ehmt1, Fgd3, Taf1b, Irf8,
Bbs5, Rbp7, Hirip3, Orc3, Ndrg4, Aurkaip1, Dcaf4, Polr3g, Gata6, Rfxap, Ssbp2, Ptch1, Rab31, Slfn2, Atp6v0e, Il1r2, Nt5c3b, Mif4gd, Pea15a, Shld2, Surf4, Rap2c, Atp6v1a, Mfn1, Irs3,
Snx6, Elac1, Gm10699, Krt19, Zfand1, Klc1, Vars2, Dis3l2, Sncaip, Kpna1, Csta2, Gm42791, Rock2, 2310033P09Rik, Atp2b4, Dpm3, Ifrd2, Ncapg2, Mcm4, Tbc1d2, Slc30a1, Sec22c, Dnttip2, Neil1, Stx5a,
Stoml2, Bhlhe40, Fitm2, Rnf138, Rnf170, Rps27, Polh, Trib3, Ran, Sack1h, Rmdn3, Ghr, Ubxn2b, Mapkapk5, Kin, Rmc1, Filip1l, Tmem87b, Rps19, Zfp1008, Mmp15, Myo1h, Aurka, Dock3, Inpp4b,
Zyg11a, Atg14, Cep131, Msx1, Grpel2, Polr2e, Or8k40, Sp4, Nolc1, Opn1sw, Gpt2, Slc39a14, Usp27x, Kif4, Unkl, Crk, Ptpn21, Ulk3, Muc3a, Prtn3, Tpmt, Cdc26, Stox2, Fam133b, Hmgcr,
Nol12, Cmklr1, Dctpp1, Kdm8, Rasa1, Krt12, Acot3, Ecscr, Cdk20, Dcaf17, Tmem191, Egln2, Cnn3, Fiz1, Cd70, Ywhag, Tet3, Hoxa5, Trpv2, Mrpl57, Ap1ar, Unc13d, Xiap, Praf2, Atp5mc3,
Frg2f1, Ccdc88a, Ppia, Pnma8b, Usp47, Bola2, Ehd4, Zfp40, Polr1b, Taz, Gtf2h3, Tgfbr1, Gnpda2, Arpp21, Gcsh, Wtip, Wwc1, Cldn3, Adam10, Tmtc1, Dgkz, Rdh10, Rora, Ppm1a, Zfp750,
Acer2, Phlda3, Bloc1s2, Cyfip1, Tmem165, Rnf166, Cbll1, Sfswap, Zfp638, Fto, Tmem270, Cyp2r1, Bmp2k, Arpc5l, Tjp1, Spx, Cysrt1, Sobp, Irag1, Cnih2, Pgpep1, Pgp, Rnf168, Celf4, Trim14,
Dph1, Ulk1, Gpr3, Prorsd1, Gipc1, Rbx1, Nampt, Ube2j2, Btbd10, Apoa2, Smtnl2, Fam185a, Elavl2, Gm10563, Bhlhe41, Per2, Nol9, Idh3b, Wnt7b, Cfap126, Rttn, Tor2a, Grina, Carmil1, Ctnnal1,
Igf2bp1, Il1a, Cad, Ndufa7, Mtfp1, Rom1, Nfs1, Sh3d19, Tnrc18, Kcnb1, Pex11a, Camk2n1, Zbtb11, Carnmt1, Rundc1, Prxl2a, Fkbp7, Fbxo6, Mysm1, Klhl35, Cacng3, Rftn1, Zfp747, Tgif1, Ube3d,
Fahd1, Spata45, Ttc19, Smpx, Meltf, Rbbp8, H2bc7, Enpep, Fzd3, Slc40a1, Tdrd12, Pax9, Zfp189, Nkx6-1, Saysd1, Cyp4f13, Ost4, Cep70, Ctla2b, Soat1, Armc6, Tnfsf13, Gm21981, Prkcsh, C1ql4,
Stx6, Entpd6, Zfp947, Col26a1, Slc39a13, Tamm41, Slc35c1, Ankrd44, Pfkm, Plekha2, Pcsk2, Ptms, Atp5me, Atp1b3, Sf3b6, Zfp383, Pnpla2, Arcn1, Dnajc27, Lhpp, Slc27a4, Msln, Il1f9, Eci2, Slc44a4,
Trappc3l, Suox, Tmt1a3, Uba1, Paxbp1, Cldn34c1, Tada3, Jmjd4, Rpl41, Nudcd3, Zfyve19, Adar, Vash2, Rsrp1, Fbxw17, Bclaf1, Magea9, Reep6, Ece2, Med19, Rnasel, Adnp2, Gmip, Rhbdf1, Cpne8,
BC025920, Cfap91, Tpt1, Skp1, Prmt3, Trit1, Rab17, Rara, S1pr1, Zwilch, Sec16b, Twf2, Tnpo1, Notch1, Tmtc2, Foxo3, Ufc1, 1700025C18Rik, Tnpo2, Cibar2, Satb2, Cops2, Rmnd1, Stk31, Plin1,
Angptl6, Fam227b, Trappc9, Rcbtb2, Sec61b, Ajm1, Arl15, Cd9, Mapk7, Rhno1, Gtf3c2, Tex19.1, Ift81, Acat1, Glmn, Ift27, Meox2, A830082N09Rik, Cdc45, Capn3, Tmem50b, Tmem222, Lrch1, Gcfc2, Rabgap1l,
Eif5, Tshz1, Thap2, Barx1, Tmem248, Cdadc1, Unk, Eif1, Ppid, Stxbp6, Aacs, Myl2, Ube2d1, Senp5, Mybpc3, Gm5447, Vwf, Csrp3, Tspan3, Nup85, Ttll6, Cep192, Bud13, D630045J12Rik, Dnajc13,
Zfp1003, Zfp524, Tgfb3, Mospd3, Pdlim2, Cyp11a1, Cct6b, Dab2, Hs3st3b1, Akt1s1, Kctd3, Echs1, Ap4e1, Sgf29, Fuca1, Nkx6-2, Gm20503, Fbxo38, Fez2, Nod1, Insc, Gm14326, Zdhhc3, 1700028K03Rik, Rbm33,
Tomt, Cdr2l, C1d, Slc19a2, Stip1, Vhl, Grwd1, Slc35e1, Bud31, Phox2b, Slc35h1, Nol10, Gypc, Vps41, Cyp4b1, Nup43, Rpain, Sgms2, Plaat3, F13a1, Lsm11, Kif26b, Tomm40, Myrf, Me2,
Rapgefl1, Rsad2, Sox21, Tradd, Npnt, Sdc1, Bcl6, Chd1, Nipal2, Tcf25, H1f4, Cacna1g, Fah, Xpr1, Zc2hc1a, Setd2, Atp5f1c, Usp53, Fgf14, Nfil3, Ndufaf8, Nop9, Arl2, Sharpin, Gm37240,
Tmem214, Sugct, Extl1, Zfp369, Ccdc137, Tmed1, Dscc1, Acot11, Ddx19a, Zfp128, Khnyn, Obox5, Rnf141, Casp9, Deptor, Pcmtd1, Zfp943, Fcf1, Naglu, Txn1, Kansl2, Mrpl22, Tmppe, Atp8a1, Pik3ip1,
Enho, Rbm14, Lbr, Ifnz, Dynlt4, Dhx40, Eno1, Zfp426, Nudt17, Mmp11, Tmem45a, Pigh, Mrpl2, Polr2c, Cdc34, Cth, Spcs2, Sap30, Icam4, Lrrfip2, Spmip7, C5ar2, Or6c74, Liph, Lgals3,
Gli1, Sin3a, Tcaim, Osbpl9, Sugt1, Zbtb24, Cabin1, Mrps26, Camk2g, Tunar, Tead3, Tfap2c, Rab24, Qtrt1, Ulk4, Rab7b, Zfp1005, Dpy19l1, Hipk4, Rps3, Chrna7, Nr2e1, Cav3, Abca5, Aifm2,
Ndufb5, Gh, Hibch, Zfp846, Irf2bp1, Zscan21, C4b, Syt7, Dus4l, Prrt1b, 2700049A03Rik, Zpbp2, Nr4a2, Brix1, Rbm12, Prpf8, Pacs1, Hmgn5, Map3k21, Zranb1, Cald1, Tmem259, Foxl2, Tat, Mrps25,
Etfa, Dll3, Mrps18b, Ube2ql1, Mpdu1, Ifitm2, Rarres1, Dpysl3, Zup1, Dync2li1, Rbm10, Cnot8, Frmd6, Sncb, Sdf4, Ube2b, Cpsf1, Kcnc4, Rhox12, Ubn1, Gm3264, Rbm43, Isca1, Frmpd1, Ubac1,
Ssbp1, Trex1, Vps33a, Szt2, Ino80b, Kcnj9, Cdk5r1, Myom1, Zfx, Mettl8, Ttll1, Fgf18, Or6c70, Stxbp5, Bnip3l, Shisal1, Fan1, Catspere2, Zfp213, Abhd13, Myo1e, Dph5, Kantr, Med11, Id3,
Prl2c3, Aspscr1, Mbl1, Arhgef17, H2aj, Ten1, Map4k4, Pla1a, Zkscan16, Uba3, Paf1, Angpt1, Rpl7, Usp14, AU041133, Ptgfrn, Ube2g2, Ptpn6, Selenop, Ddx42, Plxdc2, Dnlz, Nphp3, Sft2d1, Rbm18,
Aatk, Bdh2, Pex12, Pdxk, Pwwp4c, Rbm48, Plcxd1, Dmac2l, Gm14410, Plpp3, Tmem150c, Las1l, Pheta2, Bid, Syt8, Tyw3, Spart, Grb14, Foxq1, Rad23a, Nt5c1a, Emc7, Gls2, Rab9, Tmem167,
Fbf1, Syf2, Slc7a6, Ncstn, Gpn2, Slc5a3, Zfpm2, Nadk, Nudcd2, Zfp36l2, Pfdn1, Dusp10, Hnrnpdl, Lpgat1, Sugp2, Clec16a, Prune1, Ikzf2, Psmb3, Dctn1, Itgb8, Pcmtd2, Gtf2a2, Thbs3, Kidins220,
Erg, Baz2b, Crybb1, Atg4d, H2ax, Ccdc34, Kif16b, Pigu, H13, Col5a3, Xrcc5, Krabd3, Abcd3, Pbxip1, Fgfr1op2, Rad52, Abhd16b, Chkb, Slc7a6os, Nmt1, Depdc5, E2f2, Utp15, Epn3, Sprtn,
Zdhhc12, Pik3r3, Tomm20, Ddx31, Slc25a12, Clcf1, Phf1, H2ac8, Ggact, Creb1, Adamts4, Ncapd2, Pigt, Gosr2, Ska2, Mettl25b, Lrp5, Kti12, Yif1b, Lratd1, Papss2, Gls, Btg1, Cyfip2, Kdf1,
Wrnip1, Spata2, Sbsn, Epdr1, Deup1, Fastkd3, Stam, Picalm, Amigo2, Morn5, Tctn3, Gpr88, Plcl2, Clic1, Gfod2, Xpo1, Tcea2, Tbc1d24, Hsp90b1, Zbtb49, Lrrc51, Cdk5r2, Pdzd9, Bend4, Ndufs7,
Trim21, A4galt, Dcn, Txn2, Kifap3, Zbtb10, Zfp276, Tdp2, Slc39a4, Snrnp25, Med30, Cenatac, Rsrc2, Rplp1, Stk11, Cox10, Nefm, Rnf157, Cpped1, Mrpl50, Ddx3y, Nipsnap1, Rab34, Zfp799, Ccin,
Zfp423, Ppp1r3c, Hscb, Prss55, Galnt2, Eif4enif1, Arhgap23, Rap1gds1, Marchf8, Tmcc3, Wdcp, Zmym5, Mbd5, Tns2, 4930447C04Rik, Slmap, Pnkd, Naaa, Ptges3, Gid4, Vamp5, Elf1, Mrpl54, Rpp30, Nfat5,
Eepd1, Anxa3, Tbk1, Qpctl, Rpl36a, Lrrc27, Ddx39a, Srcap, Zfpm1, Bmpr1a, Fkbp15, Cts8, Flot2, Ppp1r42, Acot4, Lrrc23, Cdh18, Ust, Disp3, Gm10837, Corin, Pigc, Rev3l, Erg28, Nucleolin,
Asb7, Peds1, Xrcc1, Iqcb1, Prpf31, Tpgs1, Ddx11, Lpcat4, Dap3, Tinf2, Mapk8ip1, Wif1, Xpo5, Ctsl, Trdj1, Tsen54, Spata4, Snx30, Zfp395, Tnfrsf21, Lysmd4, Ap5s1, Ubqln4, Arhgef3, Atxn7l3b,
Samm50, Nsun6, Art5, Tirap, Calr3, C1qtnf4, Fam114a1, Ccser2, Rfc3, Stk35, Cep95, Gripap1, Emc6, Luc7l, Osgin1, Arap3, Klf9, Ifnar1, Dus3l, Cfap119, Aplf, Smim10l1, Tnfrsf23, Mri1, Aldh7a1,
Zfp292, Mrps7, Fbxl15, Exoc3l, Stx4a, Sowahb, Nsrp1, Chek2, Trp53i13, Rps6ka1, Acsf2, E2f4, Rnf187, Zc3h7b, Pcdhgc5, Cep41, Pcsk6, Nt5c, Glra1, Zfp663, Zbtb4, Camk1, Zgrf1, Metap1d, Cdk5rap2,
Bloc1s1, Crb3, Ptma, Esrp1, Stag2, Crebl2, Zfp398, Arhgap21, Rps23, Bag1, 6430548M08Rik, Elp4, Ccdc187, Ilf3, Fancf, Pigg, Ifitm5, Rpn2, Tcf12, Marchf2, Scgb1a1, Sct, Aldh1l1, Coro2b, Gm12185,
Cacna1e, H2ac21, Cmtr2, Bloc1s4, Taar7f, Dgcr6, Creb3l3, Oas1f, Tgds, Myo1c, Vangl2, Diaph1, Uqcrb, Nol6, Gm20422, Il1r1, Iqcf1, Golga7, Gm11060, Vps72, Zfp106, Sox13, Rtl6, Lmo2, Slc35a1,
Hspa12b, B3galt4, Smtnl1, Arhgap32, Mpped1, Dnai1, Bcar3, Spta1, Nup88, Tmed2, Acot7, Taco1, Plpp7, Rmi2, Pithd1, Ube2l6, Ift80, Mmadhc, Calml4, Ei24, Faim, Mef2d, Zfp619, Pde7a, Tnfsf10,
Ndufaf1, Trim36, Fam8a1, Cnn2, Fry, Fscn1, Kif1c, Sf1, Zeb2, Unc50, Slc17a9, Psmb10, Rnf144b, Foxm1, Rrp7a, Ppp1r15b, Ucp3, Ndrg1, Cdk13, Smurf1, Igfbp4, Heatr5b, Ciao2a, Arhgef18, Mon2,
Zer1, Tsga10, Smc6, Lrrc31, Rps13, Slk, Hectd1, Gbp4, Orai3, Rnf185, Acvr1b, Jtb, Pgf, Fosb, Oxa1l, Septin7, Pigo, Wasf2, Pusl1, Pcbp2, Ppp2r2b, Lrrc8b, Rnf181, Dipk1a, Iars2,
P2rx1, Psmf1, Ndufa9, Mettl2, Arv1, Dpcd, Rps11, Pigyl, Styxl2, C1galt1, Aurkb, Gsto2, Fli1, Mctp1, Gaa, Tubg1, Wdr18, Klf15, Slc41a1, Nicn1, Bok, Sir2l1, Zfp60, Stk32c, Mief2,
Atp5pf, Eif2ak2, Zbtb7c, Ddx20, Ptgdr2, Sarm1, Ctsb, Pip5k1c, Wdr62, Dpysl2, Lrrc58, Esd, Klhdc3, Rfx1, Mvb12a, Rsph3b, Celf5, Cpxm1, Cmtm6, Upp1, Plekha8, Pkd1, Serbp1, 2610021A01Rik, Helb,
Pnpt1, Parp10, Csf2ra, Jag2, Cdsn, Egr2, Fbxl4, Rtraf, Polr3h, H1f3, Ogfod1, Sema4d, Clcn6, Lins1, Cryz, Qdpr, Hspa8, Hltf, Rcan3, Gtf2h2, Rab21, Stradb, Ccdc14, Dock1, Nsmce2,
Gpx4, Zfp12, Srl, Akr1c20, Fpgs, Lmtk2, Ldlrad3, Popdc1, Slc25a36, C1ql1, Klf7, Gatad2b, Mettl23, Lama3, Psme3, Nrcam, Tlnrd1, Mapk12, Kif3b, Il4ra, Nde1, Pik3r1, Sqstm1, Irag2, Gcdh,
Wac, Nrbp1, Mcm8, Lcn5, Scg2, Bcl2l11, Fabp3, Tmem116, Col27a1, Fau, Cenpq, Ccdc181, Kcnc1, Wwc2, Araf, Pappa2, Snx4, Slain1, Rnf32, Phf7, Erap1, H4c1, Pum3, Rabepk, 4930442H23Rik,
Cfi, 4933427D14Rik, Slc6a2, Mypn, Zfp692, Gm21411, Zmiz2, Itprid2, Trappc6b, Drc8, Armc8, Ap4m1, Calu, Fam161b, Gm42957, Armc9, Fundc2, Dock10, Mthfsd, Fam20b, Zfp707, Trim72, Adhfe1, Abhd18, Gk5,
Marf1, Xylt2, Pcf11, Ptges, Pop7, Tnfaip8l1, Sgsh, Lamtor1, Timp2, Pole, Cat, Rabggtb, Dtx4, B9d2, Pigv, Uqcc4, Tmc1, Zfp976, Zfp667, Kynu, Sap25, Rpl5, Angptl7, Agl, Mknk1,
Tfcp2, Chchd1, Gemin7, Them6, Toe1, Actr10, Peli1, St3gal2, Mbp, Dram1, Gsta4, Usp8, Csnk1g2, Cfdp1, Aspg, Fbxo28, Alg2, Cfh, Kctd20, Adtrp, Gm37389, Exoc5, Msl3, Hepacam2, Kiss1r,
Srrm1, Gm9944, Kbtbd4, Cnbd2, Psmd6, Mrpl15, Vnn3, Ndufaf4, Dclre1c, Hrob, Rprd2, Birc7, Mmp25, Ltbp1, Ccdc73, Arhgef19, Pde9a, Actl6b, Nck1, Spats2, Klhdc10, Prkar1a, Map4k2, Zfp759, Ogt,
Zbed4, Il2rb, Cyren, Smndc1, Slc25a39, Fbxl19, Rps15, Tmem95, Vps51, Cd37, Tmed10, Pdgfb, Ephb3, Sel1l, Ppp1r7, Trim25, Nuak1, Sh3bp4, Tnfaip6, Itm2c, Maskbp3, Sirt1, Cxcl10, Slc35f5, Rab8b,
Catsper1, Zfp365, Tbc1d7, Pbx1, Ift56, Abhd4, Stx17, Pwwp2b, Mrm3, Adck1, Fxn, Mdc1, Nfix, Capns1, Tbc1d5, Ndrg2, Hnrnph3, Klhl17, Brms1, Mtmr6, Atoh7, Ttl, Fank1, Ppil4, Pcyt2,
Areg, Ang2, Ints9, Ssr2, Sec23ip, Xaf1, Tns3, Kdm6b, Itga9, Colec10, Tecr, Anks1, Zfp644, Bysl, Tsc22d4, Adam15, Gorab, Stambp, Plcb4, Guf1, Tcirg1, Zim1, Ubr5, Atp5f1e, Tbc1d20,
Sp6, Abca15, Ddx47, Pmm2, Nucks1, Fars2, Tfpt, Ccdc25, Synrg, Arsb, Rps17, Set, Olfml3, Tulp3, Kmt5c, Mlf2, Snrpa1, Afp, Gtf2h4, Rph3al, Sptb, Snx29, Hnrnpll, Zyx, Ss18l2,
Vill, Csnk2a2, Med24, Stard3nl, Larp4, Ipo4, Xrcc2, Sgce, Myo9b, Mapk1, Ddx49, Mcm10, Cst12, Rasd1, Ylpm1, Ing3, Ubxn10, Cdc37l1, Zfp1, Gm5617, Raver1, Rad9b, Tubgcp5, Ccnl1, Gngt2,
Soat2, Frmd4b, Ccnb1ip1, Tedc2, Farsb, Rgma, Tdrd7, Zfp212, Dbt, Abca3, Cage1, Snx9, Cpt1b, Slc33a2, Casp3, Vwc2l, Zbtb5, Nubp1, Mfsd8, Rfx2, Bcl2l13, Ankrd16, Rnf113a1, Ppm1h, D5Ertd579e,
Ext1, Plekhb2, Xndc1, Prdm6, Spata31e2, Hgsnat, Zmynd8, Dok4, Osbpl3, Zfp512b, Clip1, Hadh, Zfp444, Fbxw8, Gcnt3, Mgat5, Zfp960, Rpl10a, Iqgap3, Evi5l, Il6st, Plcg1, Cd59b, Scaf4, Cars2,
Ubtd2, Irf9, Tlr3, Gm5444, Srfbp1, Pcbd2, Aldh18a1, Capza1, Prdx4, Kmt2a, Pla2g4f, Dguok, Pbld2, Cabp1, Cpa2, Xxylt1, Spred1, Pacs2, Gm20441, Vmn1r38, Herc2, Med17, Trmt2a, Apom, Ldha
